GO term: DNA replication factor A complex
Species: Gallus gallus
Database: Gene Ontology annotations
Description: A conserved heterotrimeric complex that binds nonspecifically to single-stranded DNA and is required for multiple processes in eukaryotic DNA metabolism, including DNA replication, DNA repair, and recombination. In all eukaryotic organisms examined the complex is composed of subunits of approximately 70, 30, and 14 kDa.
Identifier: GO:0005662
Synonyms: replication protein A; RPA
Parent terms: is a nuclear protein-containing complex; part of nuclear replisome
Aspect: cellular component
Evidence codes: IBA biological aspect of ancestor; IEA electronic annotation; ISS sequence or structural similarity

Genes annotated directly (2):
- RPA1 (replication protein A1): part of, IBA; IEA; ISS
- RPA2 (replication protein A2): part of, IBA; IEA

Genes annotated directly: colocalizes with, IEA (6):
XPA PRPF19 PLRG1 SMARCAL1 HELB BCAS2
